Organism: Mus musculus
Source: miEAA, miRTarBase mature

microRNAs (14):
mmu-miR-1195, mmu-miR-1199-5p, mmu-miR-298-5p, mmu-miR-3075-5p, mmu-miR-3082-5p, mmu-miR-3089-5p, mmu-miR-5135, mmu-miR-541-5p, mmu-miR-665-3p, mmu-miR-706, mmu-miR-709, mmu-miR-759, mmu-miR-804, mmu-miR-876-5p

microRNA set: Polr3gl
